# pyy

Organism: Homo sapiens
Source: Harmonizome dataset GeneRIF Biological Term Annotations
Set type: biological term
Association: gene-biological term associations from literature-supported statements describing functions of genes
Measurement: association by literature curation

peptide YY. The protein encoded by this gene is proteolytically processed to release a peptide that inhibits pancreatic secretion and mobility in the gut. Rare variations in this gene could increase susceptibility to obesity. [provided by RefSeq, Jul 2010] (NCBI Entrez Gene Database, 5697)

Genes (12):
CCK GCG GHRL GIP GNAT3 LEP NPY2R NTS PYY RETN SCT TAS1R3
